Transcription factor: OLIG2 (oligodendrocyte transcription factor 2)
Species: Homo sapiens
Database: ChEA3 tissue library, pancreas
Content: genes co-expressed with the factor in samples of this tissue

Co-expressed genes (300):
GOLGA8DP FAM90A24 KNCN USP17L9P DUX4L19 BCRP2 MTCO1P1 RIMBP3 DUX4L17 DUX4L18 DUX4L26 DUX4L16 LRRTM4 SHANK1 FAM90A12 RP11-69H7.2 RP11-358N4.3 DUX4L46 ANHX PPP1R26P5 AC009299.4 KRT3 FYB2 SIRPB1 FOXN1
FOXN4 LRTM2 DRD5P2 AQP7 CLEC18C AC008132.13 OTOF C1QTNF9 ACSM5P1 SPATA31D4 CLEC18A GRAMD4P1 LGALS9C RILPL2 SUCLG2P4 GPR31 REXO1L2P CT476828.20 KRT71 SLC22A8 CAPS2 SPATA31C1 DNM1P34 OTOG RP11-24M17.5
POTEB3 ADH4 CABP1 MZB1 CHRND PATE2 CLEC4E RP11-775L16.1 LPAL2 GADL1 C12orf60 NOBOX LELP1 ADGRF5P1 RP11-427G18.1 ZIC4 SPDYE15 TTC34 TBC1D29P RP11-548K12.13 BBS5 RP11-10O17.1 ACTL7B RP11-726G1.1 BSNDP4
ABHD17AP7 CDC27P3 ELOA2 RP11-822E23.5 EPS15P1 DLGAP2 DUX4 AC005034.2 SLC22A20P OR11A1 DNAH11 GTF2IP13 BX004987.1 MYO5BP3 CICP19 MED9 C4BPB SLC14A2 RP11-583F24.4 RP11-546B8.6 ZAN FAM27E3 ANKLE1 LINC02898 PATE4
TLX2 ANKRD20A19P MRGPRX4 RP5-1063M23.3 SLC38A9 KIR3DX1 USP17L2 DYNAP DNM1P51 LMAN1L BCAP31P2 ROCK1P1 HHLA1 SPPL2C AC007322.7 CSPG4P4Y ZNF200 CYP4A22 CDH8 WDR89 SAPCD2P4 PPP1R26P3 CICP11 KLF8 PRM2
DUX4L25 FAM90A10 SPATA31A7 RP11-12A20.6 IL6RP1 KLK3 NOS2P1 SRRM4 TUBB1P2 RP3-359N14.1 MYOD1 FAM90A23 CECR7 MOXD2P SHC4 ERVW-1 LYZL6 SPATA31E2P CES3 RP11-74M13.4 TSPY3 ABCG4 TSSC2 OR2M5 CFAP92
FAM197Y8 ZNF470 ELL2P2 TTC7B MYORG KLK2 REXO1L1P RP11-56P9.10 CYB5R5 LTO1 CHP2 RP11-554D14.1 ACBD7 PLA2G2F IFNL4 MRPS5 OPN4 MFRP RP11-395L14.13 MS4A6A IGHV3-75 AIRE CYB5R4 SLC25A40 RGR
LIM2 OR2H1 AMDHD1 SLC7A15P RP11-402K9.1 KCNT1 TPCN2 CICP13 NEGR1 GOSR1 RP5-1000K24.2 HCG4P8 RP11-822E23.6 KLRD1 FAM90A28P ADAMTS7P3 KRT73 AC008072.1 HLA-L SLC2A5 CHAT CHRNA4 LHX8 CCDC125 ABCD1P2
STARP1 SAPCD2P1 CT476828.21 CT476828.5 SCN4A KIAA2012 FEM1AP3 GU182352.1 GOLGA8F AL023806.1 NTRK3 APOL4 POU2AF1 FAM90A2P USP17L15 RP11-19P22.7 CCDC27 KYNU DNAAF4 ADAM6 TPH2 SLCO1A2 RP11-192H23.4 RP11-432M8.5 ADAMTS7P1
STK33 PRDM7 CH507-254M2.6 KHDC1 ALG11 COL20A1 HTR3D LECT2 MYO15A AKR1B15 LILRB5 RP11-564C4.4 USP17L23 KCNB1 MYO18B ST6GALNAC2P1 AC010141.6 MYF5 FAM231A CDH16 ARL17A GRIN2B ACSM2A CNGB1 KRT28
FP325317.1 BPIFB6 LPO FGF13 TMEM235 AZGP1P1 SLC22A2 KLHL40 SFTPB FAM182B RP11-308D16.2 TMC3 FRMD1 METTL21A PCARE IGFL4 BCRP3 ARL10 SLC22A12 CMSS1 OTP ZNF562 RP11-1023L17.2 HTRA4 MS4A4E
RP11-294C11.9 NANOS2 ZNF705G TOGARAM2 DMRTB1 AC006335.10 RP11-794P6.2 USP17L7 SPATA31E1 ZNF670-ZNF695 KRT17P4 MCF2L2 PLA2G4E ACOT11 ACKR5 OR14C36 AC009299.5 OR10N1P RP11-104C4.2 WTIP GARRE1 CICP8 DNAJB8 PABPC1P8 GOLGA8K
